Organism: Sus scrofa
Source: Gene Ontology annotations
Aspect: biological process
Evidence codes: IBA biological aspect of ancestor; IEA electronic annotation; ISS sequence or structural similarity

Genes annotated directly (5):
- CTPS1 (CTP synthase 1): involved in, IEA
- EBI3 (Epstein-Barr virus induced 3): involved in, IBA
- GJA1 (gap junction protein alpha 1): involved in, IEA
- MSN (moesin): involved in, ISS
- RASGRP1 (RAS guanyl releasing protein 1): involved in, IEA

Further genes annotated to more specific terms (2):
ELF4 TNFSF18

GO term: T cell proliferation
The expansion of a T cell population by cell division. Follows T cell activation.
Identifier: GO:0042098
Synonyms: T lymphocyte proliferation; T-cell proliferation; T-lymphocyte proliferation
Parent terms: is a T cell activation; is a lymphocyte proliferation
Child terms with annotated genes: T cell proliferation involved in immune response (1); alpha-beta T cell proliferation (1)
